RXRA
Homo sapiens, miEAA, NPInter mature

microRNAs (6):
- hsa-miR-128-3p
- hsa-miR-216a-3p
- hsa-miR-27a-3p
- hsa-miR-27b-3p
- hsa-miR-3681-3p
- hsa-miR-92a-2-5p
